Organism: Mus musculus
Source: miEAA, GO Annotations indirect mature

microRNAs (9):
- mmu-miR-106a-5p
- mmu-miR-135a-5p
- mmu-miR-15a-5p
- mmu-miR-16-5p
- mmu-miR-17-5p
- mmu-miR-200b-3p
- mmu-miR-20a-5p
- mmu-miR-541-5p
- mmu-miR-9-5p

microRNA set: positive regulation of amyloid fibril formation (GO:1905908)
